Organism: Homo sapiens
Source: Enrichr library ClinVar 2025
Set type: genes associated with a disease
Resource: https://www.ncbi.nlm.nih.gov/clinvar/

Genes (10):
- ABCA3 (ATP binding cassette subfamily A member 3)
- FBN1 (fibrillin 1)
- FBN2 (fibrillin 2)
- SMAD2 (SMAD family member 2)
- SMAD3 (SMAD family member 3)
- TGFB2 (transforming growth factor beta 2)
- TGFB3 (transforming growth factor beta 3)
- TGFBR1 (transforming growth factor beta receptor 1)
- TGFBR2 (transforming growth factor beta receptor 2)
- TMPO (thymopoietin)

Set: LOEYS-DIETZ SYNDROME
